Organism: Canis lupus familiaris
Source: Gene Ontology annotations
Aspect: biological process
Evidence codes: IBA biological aspect of ancestor; IEA electronic annotation; ISS sequence or structural similarity

Genes annotated directly (3):
- TFIP11 (tuftelin interacting protein 11): involved in, IEA; IBA; ISS
- DHX8 (DEAH-box helicase 8): involved in, IEA
- DNAJC17 (DnaJ heat shock protein family (Hsp40) member C17): involved in, IBA; IEA

GO term: spliceosomal complex disassembly
Disassembly of a spliceosomal complex with the ATP-dependent release of the product RNAs, one of which is composed of the joined exons. In cis splicing, the other product is the excised sequence, often a single intron, in a lariat structure.
Identifier: GO:0000390
Synonyms: spliceosome complex disassembly
Parent terms: is a protein-RNA complex disassembly; part of mRNA splicing, via spliceosome
